# RHOXF1 (Rhox homeobox family member 1)

Organism: Homo sapiens
Source: ChEA3 tissue library, skin
Content: genes co-expressed with the factor in samples of this tissue

Co-expressed genes (300):
CFAP47 SERPINI2 PLEKHG7 ERICH3 SCGB3A1 HMGB3P7 STOML3 C1orf87 DTHD1 RP1 DNAH6 SCGB1A1 DRC1 ANKRD66 RP11-481N16.1 VWA3A MUC4 VWA3B CFAP43 CAPSL SPAG6 WDR38 DNAH5 HYDIN DRC7
CDHR3 CIMIP2B SFTPB CCDC187 SPAG17 WDR49 SAXO2 ECT2L HLA-J SPEF2 WFDC6 FAM81B DNAH12 CIMIP1 RP11-141C7.3 CFAP77 RP11-129G17.2 SNTN MAP3K19 RSPH1 C6 CLXN SFTPA1 RP11-639F1.3 PLEKHS1
RPS24P14 BPIFB1 CYP2B7P SLC34A2 DNAH9 ZBBX HNRNPA1P17 DNAAF1 ZDHHC11B CFAP276 CIBAR2 C11orf16 LRGUK CENPUP2 DYDC2 CCDC17 ENKUR CFAP45 TUBA4B KIAA0825 CYP2C8 OR7E155P OR5P1P PRELID3BP5 AC018641.7
CFAP91 RP3-382I10.2 CFAP73 NANOGP4 UQCRFS1P3 KIR2DL4 SRSF9P1 ZDHHC20P3 MTCO1P21 RP11-715G15.2 COQ10A RNFT1P2 NCAPGP2 AKAP14 RP11-550I15.1 CYCSP38 AC114812.9 DNAH3 CFAP126 RP4-735N21.1 PIH1D2 LRRC18 CFAP100 DCDC1 NUTM2F
RP11-794P6.2 CCDC60 NME8 DNAH10 LRRC46 CNTN5 TCP11X2 MORN5 CFAP206 PRDX3P4 DSCAML1 RP11-434C1.6 OR7E37P CFAP99 DNAI1 CP RPL21P54 CCDC39 HMGB1P23 MUC16 ENO4 OR8R1P ZSCAN5DP CA10 CCDC180
DUXAP1 RP11-366L18.1 OR10D1P DNAH11 CFAP210 CFAP58 IL5RA KATNBL1P6 MAPK15 ANKDD1B OR7E36P OR52B4 LRRIQ1 EGFEM1P HNRNPDP1 LRRC23 TCP11X1 AC073464.11 KB-1562D12.3 DNAH7 UBXN10 ECRG4 KNDC1 AC007875.2 STOX1
NUS1P2 RGS22 PTPRT ADGB TPT1P3 THAP12P7 FOXJ1 DNAI2 OR4C4P FANK1 SPATS1 MS4A15 CXCL17 MS4A8 RP11-311B14.1 RP11-428G5.6 TPT1P12 DNAI4 LRRC10B MRPS36P4 NXF2B AQP4 CR392000.1 WFDC2 SLC9C2
RP11-886H22.1 RPEL1 ARMC3 ABHD17AP1 ARX ZNF862 HSP90AB3P CTC-441N14.4 C6orf118 SPCS2P3 FAM216B OR52H2P RP11-1280N14.3 ALMS1 RPL7P32 ROPN1L CTC-535M15.1 RP5-1092L12.2 OR2W2P KRT16P2 RP11-255E6.5 SP140 RP4-635A23.3 SETP14 RP11-748H22.2
GOLGA2P3Y RP11-553D4.2 CLEC18B DTX2P1 CAPN13 MTCO3P11 PPP1R36 RP13-644M16.1 DLEC1 CFAP52 RP3-407E4.3 IQUB SLFN14 CDY6P SLC5A7 LRCH4 ZNF519P1 CYP4F29P ENPP7P2 DUSP18 HLA-DMA CFAP46 HCG27 TMEM232 RP11-382A20.1
DRC5 RP11-566K19.5 IQCH HOATZ RP11-468N14.11 TPM3P7 ERLN DYNLRB2 CIMAP3 CCDC78 DNAAF3 ARMC2 ZNF474 ANKUB1 CNTNAP3P2 CFAP90 RRP7BP TEKT3 AC104978.1 CTAGE15 SFTPA2 RPS3AP47 TEKT1 CFAP144 GNA14
MAX TSPAN19 RAD17P1 DOC2A RFX3 KLHL32 PTRH1 TTLL6 ABCA13 AP000687.1 C16orf89 BNIP3P33 CEP126 WDR86 CTB-16J4.1 NDNF CFAP221 AC069513.1 RAB40AL DNALI1 OR2D2 CFAP70 MARCHF10 BBOF1 FRMPD2
KCNN3 SPEF1 DNAAF11 ZMYND10 CYP4B1 GRIN3B RPL29P3 CHST9 RP11-507K12.1 RP4-733B9.1 MTRNR2L3 RP11-308N19.5 SPMIP6 CYP11A1 DRC9 LOC102723475 APOBEC4 E2F8 NME5 IFNA21 AC012358.4 DENND6B PRG2 MED12 ERBB4
